Pekania pennanti: curated Gene Ontology annotations
Source: UniProt-GOA
Evidence codes: ISS sequence or structural similarity

mitochondrial inner membrane (cellular component, GO:0005743)
- MT-CYB (Cytochrome b): located in, ISS
